Organism: Candida albicans SC5314
Source: Gene Ontology annotations
Aspect: molecular function
Evidence codes: IEA electronic annotation

Genes annotated directly: enables, IEA (8):
- APG7 (Apg7p)
- CAALFM_C600500CA (NEDD8-activating protein)
- HMA1
- UBA2 (E1 ubiquitin-activating protein)
- UBA4 (Uba4p)
- UBA1 (E1 ubiquitin-activating protein)
- CAALFM_C501590WA (uncharacterized protein)
- CAALFM_CR02770CA (E1 ubiquitin-activating protein)

GO term: ubiquitin-like modifier activating enzyme activity
Catalysis of the activation of small proteins, such as ubiquitin or ubiquitin-like proteins, through the formation of an ATP-dependent high-energy thiolester bond.
Identifier: GO:0008641
Parent terms: is a ligase activity, forming carbon-sulfur bonds; is a catalytic activity, acting on a protein; is a ATP-dependent activity
Child terms with annotated genes: ubiquitin activating enzyme activity (1); Atg12 activating enzyme activity (1); Atg8 activating enzyme activity (1); NEDD8 activating enzyme activity (2); SUMO activating enzyme activity (2); URM1 activating enzyme activity (1)
